Disease: pituitary adenoma 3
Species: Mus musculus
Database: Alliance of Genome Resources disease annotations
Description: A pituitary adenoma characterized by development of predominantly GH-secreting pituitary adenomas but also in some patients ACTH-secreting adenomas that has material basis in somatic mutation in the GNAS gene on chromosome 20q13.32.
Identifier: DOID:0112010
Synonyms: PITA3; pituitary adenoma 3, multiple types
Parent terms: is a pituitary adenoma
Evidence codes: IEA electronic annotation

Associated genes (1):
- Gnas (GNAS complex locus): implicated via orthology, IEA based on GNAS (Hsa)
